microRNA set: cellular response to calcium ion (GO:0071277)
Species: Mus musculus
Database: miEAA, GO Annotations indirect mature

microRNAs (178):
mmu-miR-124-3p, mmu-miR-411-5p, mmu-miR-1981-5p, mmu-miR-106b-5p, mmu-miR-297c-5p, mmu-miR-5116, mmu-miR-327, mmu-miR-5127, mmu-miR-350-3p, mmu-miR-592-5p, mmu-miR-466j, mmu-miR-362-5p, mmu-miR-709, mmu-miR-210-3p, mmu-miR-466h-5p, mmu-miR-335-5p, mmu-miR-16-5p, mmu-miR-674-5p, mmu-miR-297b-5p, mmu-miR-1192, mmu-miR-9-5p, mmu-miR-696, mmu-miR-758-3p, mmu-miR-301b-3p, mmu-miR-5098,
mmu-miR-466m-5p, mmu-miR-30a-5p, mmu-miR-324-3p, mmu-miR-1896, mmu-miR-466d-3p, mmu-miR-101b-3p, mmu-miR-3473d, mmu-miR-148a-3p, mmu-miR-875-3p, mmu-miR-451a, mmu-miR-5135, mmu-miR-7b-5p, mmu-miR-93-5p, mmu-miR-297b-3p, mmu-miR-295-3p, mmu-miR-140-5p, mmu-miR-883b-5p, mmu-miR-149-5p, mmu-miR-693-5p, mmu-miR-1199-5p, mmu-miR-291a-3p, mmu-miR-294-3p, mmu-miR-3110-3p, mmu-miR-10b-5p, mmu-miR-703,
mmu-miR-345-3p, mmu-miR-200b-3p, mmu-miR-541-5p, mmu-miR-1958, mmu-miR-342-3p, mmu-let-7b-5p, mmu-miR-466d-5p, mmu-miR-3089-5p, mmu-miR-362-3p, mmu-miR-323-5p, mmu-miR-669n, mmu-miR-551b-3p, mmu-miR-466h-3p, mmu-miR-466i-3p, mmu-miR-3092-3p, mmu-miR-148b-3p, mmu-miR-138-5p, mmu-miR-344d-3p, mmu-miR-466q, mmu-miR-344e-3p, mmu-miR-770-3p, mmu-miR-181b-1-3p, mmu-miR-129-5p, mmu-miR-3097-5p, mmu-miR-412-3p,
mmu-miR-338-3p, mmu-miR-1a-3p, mmu-miR-24-3p, mmu-miR-466m-3p, mmu-miR-3082-5p, mmu-miR-133b-3p, mmu-miR-3083-5p, mmu-miR-3074-2-3p, mmu-miR-568, mmu-miR-302d-3p, mmu-miR-3064-5p, mmu-miR-3065-5p, mmu-miR-224-5p, mmu-miR-19b-3p, mmu-miR-300-3p, mmu-miR-669m-5p, mmu-miR-122-5p, mmu-miR-804, mmu-miR-1983, mmu-miR-335-3p, mmu-miR-129-1-3p, mmu-miR-3076-3p, mmu-miR-181a-5p, mmu-miR-692, mmu-miR-290a-5p,
mmu-miR-129-2-3p, mmu-miR-466p-3p, mmu-miR-410-3p, mmu-miR-466e-3p, mmu-miR-30e-5p, mmu-miR-669f-3p, mmu-miR-466n-5p, mmu-miR-106a-5p, mmu-miR-452-5p, mmu-miR-30d-5p, mmu-miR-1195, mmu-miR-302c-3p, mmu-miR-5101, mmu-miR-30b-3p, mmu-miR-128-3p, mmu-miR-3085-3p, mmu-miR-466a-3p, mmu-miR-297a-5p, mmu-miR-495-3p, mmu-miR-384-3p, mmu-miR-30b-5p, mmu-miR-125b-5p, mmu-miR-5125, mmu-miR-133a-3p, mmu-miR-1933-3p,
mmu-miR-27b-3p, mmu-miR-150-5p, mmu-miR-136-5p, mmu-miR-15a-5p, mmu-miR-466c-3p, mmu-miR-144-3p, mmu-miR-152-3p, mmu-miR-296-3p, mmu-miR-3110-5p, mmu-miR-2183, mmu-miR-26a-5p, mmu-miR-339-5p, mmu-miR-463-3p, mmu-miR-467g, mmu-miR-302a-3p, mmu-miR-34b-5p, mmu-miR-665-3p, mmu-miR-466b-3p, mmu-miR-3473b, mmu-miR-466l-3p, mmu-miR-340-5p, mmu-miR-223-3p, mmu-miR-20a-5p, mmu-miR-5113, mmu-miR-10a-5p,
mmu-miR-467f, mmu-miR-292a-5p, mmu-miR-875-5p, mmu-miR-298-5p, mmu-miR-466o-3p, mmu-miR-3094-5p, mmu-miR-466k, mmu-miR-706, mmu-miR-200c-3p, mmu-miR-291b-3p, mmu-miR-299a-3p, mmu-miR-466l-5p, mmu-miR-34a-5p, mmu-miR-329-3p, mmu-miR-1971, mmu-miR-425-5p, mmu-miR-574-5p, mmu-miR-17-5p, mmu-miR-384-5p, mmu-miR-466f-3p, mmu-miR-466i-5p, mmu-miR-669c-3p, mmu-miR-1264-5p, mmu-miR-105, mmu-miR-302b-3p,
mmu-miR-155-5p, mmu-miR-30c-5p, mmu-miR-20b-5p
